Gene set: ATP-dependent 3'-5' RNA helicase activity (GO:0034459)
Species: Caenorhabditis elegans
Database: WormEnrichr library GO Molecular Function 2018
Set type: genes annotated to a Gene Ontology molecular function

Genes (11):
let-355 mog-4 ddx-35 rha-1 ddx-15 mog-1 Y108F1.5 rha-2 ythc-2 smgl-2 mog-5
